Organism: Schizosaccharomyces pombe
Source: Gene Ontology annotations
Aspect: cellular component
Evidence codes: IBA biological aspect of ancestor; IEA electronic annotation

Genes annotated directly (2):
- eno101 (enolase): part of, IEA; IBA
- eno102 (enolase): part of, IEA; IBA

GO term: phosphopyruvate hydratase complex
A multimeric enzyme complex, usually a dimer or an octamer, that catalyzes the conversion of 2-phospho-D-glycerate to phosphoenolpyruvate and water.
Identifier: GO:0000015
Synonyms: enolase complex
Parent terms: is a catalytic complex; part of cytosol
